Organism: Homo sapiens
Source: Enrichr library Rare Diseases AutoRIF Gene Lists
Set type: genes associated with a disease
Resource: https://amp.pharm.mssm.edu/geneshot/

Genes (112):
- MSN (moesin)
- ELL (elongation factor for RNA polymerase II)
- ITPA (inosine triphosphatase)
- VWF (von Willebrand factor)
- KIT (KIT proto-oncogene, receptor tyrosine kinase)
- MED1 (mediator complex subunit 1)
- C3 (complement C3)
- BAD (BCL2 associated agonist of cell death)
- TPO (thyroid peroxidase)
- CRB3 (crumbs cell polarity complex component 3)
- HBA1 (hemoglobin subunit alpha 1)
- BCR (BCR activator of RhoGEF and GTPase)
- UBC (ubiquitin C)
- AIDA (axin interactor, dorsalization associated)
- STAT3 (signal transducer and activator of transcription 3)
- LARS1 (leucyl-tRNA synthetase 1)
- TGFB1 (transforming growth factor beta 1)
- RHO (rhodopsin)
- CD4 (CD4 molecule)
- EGF (epidermal growth factor)
- COIL (coilin)
- PVR (PVR cell adhesion molecule)
- PDF (peptide deformylase, mitochondrial)
- CIC (capicua transcriptional repressor)
- NMS (neuromedin S)
- ESD (esterase D)
- REN (renin)
- TNF (tumor necrosis factor)
- TG (thyroglobulin)
- KIN (Kin17 DNA and RNA binding protein)
- BID (BH3 interacting domain death agonist)
- NAGA (alpha-N-acetylgalactosaminidase)
- POLE (DNA polymerase epsilon, catalytic subunit)
- GRP (gastrin releasing peptide)
- ADA (adenosine deaminase)
- GPT (glutamic--pyruvic transaminase)
- MARCO (macrophage receptor with collagenous structure)
- STH (saitohin)
- CAST (calpastatin)
- VEGFA (vascular endothelial growth factor A)
- MAL (mal, T cell differentiation protein (MAL blood group))
- JAK2 (Janus kinase 2)
- GAN (gigaxonin)
- CHIA (chitinase acidic)
- HP (haptoglobin)
- FRY (FRY microtubule binding protein)
- CAPS (calcyphosine)
- RELA (RELA proto-oncogene, NF-kB subunit)
- POMP (proteasome maturation protein)
- CBLIF (cobalamin binding intrinsic factor)
- CSK (C-terminal Src kinase)
- HGD (homogentisate 1,2-dioxygenase)
- KY (kyphoscoliosis peptidase)
- PTS (6-pyruvoyltetrahydropterin synthase)
- TPMT (thiopurine S-methyltransferase)
- BSG (basigin (Ok blood group))
- ASL (argininosuccinate lyase)
- RAN (RAN, member RAS oncogene family)
- IL10 (interleukin 10)
- MAG (myelin associated glycoprotein)
- CRP (C-reactive protein)
- CCL4 (C-C motif chemokine ligand 4)
- ITCH (itchy E3 ubiquitin protein ligase)
- PKHD1 (PKHD1 ciliary IPT domain containing fibrocystin/polyductin)
- INA (internexin neuronal intermediate filament protein alpha)
- ACE (angiotensin I converting enzyme)
- SRI (sorcin)
- TAT (tyrosine aminotransferase)
- PHB1 (prohibitin 1)
- SMS (spermine synthase)
- AGA (aspartylglucosaminidase)
- F2 (coagulation factor II, thrombin)
- MTHFR (methylenetetrahydrofolate reductase)
- TOX (thymocyte selection associated high mobility group box)
- AFP (alpha fetoprotein)
- TF (transferrin)
- CD163 (CD163 molecule)
- LIPA (lipase A, lysosomal acid type)
- EVL (Enah/Vasp-like)
- TTPA (alpha tocopherol transfer protein)
- IDE (insulin degrading enzyme)
- NOS3 (nitric oxide synthase 3)
- AIP (AHR interacting HSP90 co-chaperone)
- ALB (albumin)
- F3 (coagulation factor III, tissue factor)
- SPN (sialophorin)
- MARS1 (methionyl-tRNA synthetase 1)
- APC (APC regulator of Wnt signaling pathway)
- ABO (ABO, alpha 1-3-N-acetylgalactosaminyltransferase and alpha 1-3-galactosyltransferase)
- ADM (adrenomedullin)
- PPL (periplakin)
- MLN (motilin)
- PTH (parathyroid hormone)
- STS (steroid sulfatase)
- VIP (vasoactive intestinal peptide)
- CGA (glycoprotein hormones, alpha polypeptide)
- FES (FES proto-oncogene, tyrosine kinase)
- HMOX1 (heme oxygenase 1)
- ANG (angiogenin)
- HCCS (holocytochrome c synthase)
- ADRB2 (adrenoceptor beta 2)
- POR (cytochrome p450 oxidoreductase)
- PKD2 (polycystin 2, transient receptor potential cation channel)
- MIP (major intrinsic protein of lens fiber)
- CD34 (CD34 molecule)
- AHR (aryl hydrocarbon receptor)
- CFTR (CF transmembrane conductance regulator)
- AVP (arginine vasopressin)
- TLE5 (TLE family member 5, transcriptional modulator)
- CCS (copper chaperone for superoxide dismutase)
- NNT (nicotinamide nucleotide transhydrogenase)
- DAO (D-amino acid oxidase)

Gene list: Esophageal varices
